Gene list: lacrimal gland cancer
Species: Homo sapiens
Database: Harmonizome dataset DISEASES Text-mining Gene-Disease Association Evidence Scores
Set type: disease
Association: gene-disease associations from automated text-mining of biomedical literature
Measurement: association by text-mining

Genes (11):
- RPL39 (ribosomal protein L39)
- RPL39L (ribosomal protein L39 like)
- CRTC1 (CREB regulated transcription coactivator 1)
- MAML2 (mastermind like transcriptional coactivator 2)
- RGMB (repulsive guidance molecule BMP co-receptor b)
- AR (androgen receptor)
- BCL2 (BCL2 apoptosis regulator)
- BIRC5 (baculoviral IAP repeat containing 5)
- MMP2 (matrix metallopeptidase 2)
- BAX (BCL2 associated X, apoptosis regulator)
- MMP9 (matrix metallopeptidase 9)
